choledochal cyst
Caenorhabditis elegans, Alliance of Genome Resources disease annotations

A bile duct disease characterized by cystic dilation of one or more extrahepatic or intrahepatic bile ducts.

Identifier: DOID:899
Synonyms: Bile Duct Cyst; bile duct cysts; biliary cyst; Choledochal Cysts; Choledochal Cyst, Type I; Choledochal Cyst, Type II
Parent terms: is a bile duct disease; is a Digestive System Abnormalities; is a Cysts
Child terms with annotated genes: Caroli disease (2)
Evidence codes: IEA electronic annotation

Associated genes (1):
- nfm-1 (FERM domain-containing protein): implicated via orthology, IEA based on nf2b (Dre)

Further genes annotated to more specific terms (2):
- dyf-2 (WD repeat-containing protein dyf-2)
- ensh-1 (Fibrinogen C-terminal domain-containing protein)
